Gene list: cryptorchidism
Species: Homo sapiens
Database: Harmonizome dataset OMIM Gene-Disease Associations
Description: Cryptorchidism (derived from the Greek κρυπτός, kryptos, meaning hidden and ὄρχις, orchis, meaning testicle) is the absence of one or both testes from the scrotum. It is the most common birth defect regarding male genitalia. In unique cases, cryptorchidism can develop later in life, often as late as young adulthood. About 3% of full-term and 30% of premature infant boys are born with at least one undescended testis. However, about 80% of cryptorchid testes descend by the first year of life (the majority within three months), making the true incidence of cryptorchidism around 1% overall. Cryptorchidism is distinct from monorchism the condition of having only one testicle. (Experimental Factor Ontology, EFO_0004562)
Link: http://www.omim.org/entry/219050
Set type: phenotype
Association: gene-phenotype associations by literature evidence for phenotype-causing gene mutations
Measurement: association by literature curation

Genes (2):
INSL3, RXFP2
